protein localization to myelin sheath abaxonal region
Homo sapiens, Gene Ontology annotations

Any process in which a protein is transported to, and/or maintained in, the abaxonal region of the myelin sheath. The abaxonal region is the region of the myelin sheath furthest from the axon.

Identifier: GO:0035750
Synonyms: protein localisation to myelin sheath abaxonal region
Parent terms: is a intracellular protein localization
Aspect: biological process
Evidence codes: IEA electronic annotation

Genes annotated directly (1):
- PALS1 (protein associated with LIN7 1, MAGUK p55 family member): involved in, IEA
